Organism: Mus musculus
Source: Enrichr library miRTarBase 2017
Set type: experimentally supported targets of a microRNA
Resource: http://mirtarbase.mbc.nctu.edu.tw/

Genes (37):
Smco1, Wipf2, Cenpl, Med22, Cnnm3, Vps9d1, Ywhag, Rab11b, Tbc1d2, Trim36, ZNF446, Pin1, Cd93, Rgs17, Mbd4, SLC35E2B, Siral2, Mapre1, Cercam, Fyco1, Dusp11, St6galnac3, Prex2, Ubp1, Phc3,
Epb42, Sema4b, C8ORF44-SGK3, Ankrd28, ZNF317, Ctsa, Shisa7, Rheb, Trmt10a, Sco1, Bloc1s3, Dnase2a

Gene list: mmu-miR-449b
